Organism: Mus musculus
Source: Mouse Genome Informatics, Mammalian Phenotype annotations of single-gene genotypes

Genes whose perturbation gives this phenotype (3):
- Emx2 (empty spiracles homeobox 2): Emx2<tm1Sia>/Emx2<tm1Sia> PMID:9165114
- Pax2 (paired box 2): Pax2<tm1Pgr>/Pax2<tm1Pgr> PMID:8575306; Pax2<tm1Mbu>/Pax2<tm1Mbu> PMID:10934015
- Trp63 (transformation related protein 63): Trp63<tm1Fmc>/Trp63<tm1Fmc> PMID:12368184

Phenotype: absent oviduct
absence of the tube through which the ova pass from the ovary to the uterus
Identifier: MP:0003575
Synonyms: absent fallopian tubes; absent salpinges; absent salpinx; absent salpinx uterina; absent tuba fallopiana; absent tuba fallopii
Parent terms: is a abnormal oviduct morphology
